Organism: Homo sapiens
Source: DSigDB
Evidence: kinase inhibitor profiling, Roche panel

Targets (8):
- CLK4 (CDC like kinase 4): Ki 6.30957 nM
- CSNK1G2 (casein kinase 1 gamma 2): Ki 3.98107 nM
- DYRK3 (dual specificity tyrosine phosphorylation regulated kinase 3): Ki 7.94328 nM
- MAP4K2 (mitogen-activated protein kinase kinase kinase kinase 2): Ki 5.01187 nM
- MET (MET proto-oncogene, receptor tyrosine kinase): Ki 12.5893 nM
- NEK4 (NIMA related kinase 4): Ki 5.01187 nM
- PRKD2 (protein kinase D2): Ki 7.94328 nM
- PRKD3 (protein kinase D3): Ki 3.98107 nM

Compound: Kinome_3177
